Gene set: positive regulation of oogenesis (GO:1905881)
Species: Caenorhabditis elegans
Database: WormEnrichr library Coexpression Predicted GO Biological Process 2018
Set type: genes predicted for the term from their co-expression with genes already linked to it

Genes (200):
gld-3, cye-1, zyg-11, npp-7, let-99, cpar-1, cdt-2, npp-9, ima-2, rpn-7, puf-5, lip-1, ced-3, sun-1, aka-1, ari-1.4, gld-4, mrp-4, ptr-2, chin-1, mig-5, air-1, cyp-31A3, rpn-1, gpd-1,
hmg-12, C01F1.6, par-5, rpt-1, F52B5.2, kin-4, sel-11, mut-7, hop-1, nish-1, ect-2, F26F2.7, zwl-1, cec-10, snpc-1.2, him-3, lin-36, samp-1, gla-3, T09F3.2, sqv-1, apx-1, dab-1, wdr-20, pgap-1,
cpb-3, srdf-3, dhhc-6, sip-1, T05H10.1, ufd-3, chl-1, inx-22, Y57A10A.31, cyld-1, T12C9.7, pold-1, puf-8, pup-2, elli-1, dna-2, sup-17, such-1, meg-2, ani-2, pigv-1, K04C1.5, swah-1, plin-1, mre-11,
rbg-3, nse-1, atx-3, efa-6, hxk-1, zif-1, szy-4, npp-14, orc-1, cdc-48.1, puf-3, cdc-25.1, cyp-31A2, hrpk-1, tsen-54, sqv-5, mrp-7, ctns-1, egg-5, ife-3, xpc-1, nos-3, ztf-8, sep-1, dvc-1,
ntl-2.2, cpb-1, rme-2, ZK524.4, zipt-7.1, spe-39, gfat-1, wago-4, wee-1.3, par-3, mex-6, cgh-1, plk-2, ran-3, tpxl-1, pgm-3, oma-2, cyb-2.1, rga-3, egg-4, gfat-2, daz-1, usip-1, ima-1, cpna-3,
glp-1, cpg-2, vacl-14, uba-1, exo-3, vps-35, tdc-1, ifet-1, kca-1, cyb-2.2, pos-1, rpn-5, ooc-3, gpa-16, meg-4, nos-1, vha-7, rict-1, inx-14, sqv-7, ikke-1, rcor-1, nfx-1, fem-2, eif-2A,
pak-2, hpo-9, puf-6, mex-1, daf-18, num-1, rnp-8, marc-3, ZK973.1, prg-1, natc-1, acly-2, lin-45, abi-1, mei-2, tbc-20, gpd-4, wip-1, cpg-1, mex-5, pzf-1, meg-1, dagl-2, act-2, rde-3,
fsn-1, hrde-1, tbp-1, spn-4, K12D12.5, slfl-5, plk-1, mes-1, tdpt-1, glh-2, msh-6, gld-1, xpf-1, rml-1, C36A4.4, pygl-1, usp28, pie-1, meg-3, C17G10.1, gon-14, tbc-2, sel-5, C04B4.2, clk-2
